Gene list: response to antipsychotic treatment
Species: Homo sapiens
Database: Harmonizome dataset GAD Gene-Disease Associations
Description: disease cluster belonging to disease group pharmacogenomic (Genetic Association Database)
Set type: disease
Association: gene-disease associations curated from genetic association studies
Measurement: genetic association by data aggregation from genome-wide association and other genetic association studies

Genes (16):
- ADGRV1 (adhesion G protein-coupled receptor V1)
- ANKS1B (ankyrin repeat and sterile alpha motif domain containing 1B)
- ASTN2 (astrotactin 2)
- ATF7IP2 (activating transcription factor 7 interacting protein 2)
- CDH13 (cadherin 13)
- CLMN (calmin)
- CNTNAP5 (contactin associated protein family member 5)
- FHOD3 (formin homology 2 domain containing 3)
- FIGN (fidgetin, microtubule severing factor)
- KIRREL3 (kirre like nephrin family adhesion molecule 3)
- MEIS2 (Meis homeobox 2)
- PPARD (peroxisome proliferator activated receptor delta)
- PRKAR2B (protein kinase cAMP-dependent type II regulatory subunit beta)
- RNF144A (ring finger protein 144A)
- SOX5 (SRY-box transcription factor 5)
- TRPM1 (transient receptor potential cation channel subfamily M member 1)
